Organism: Homo sapiens
Source: DSigDB
Evidence: ChEMBL activity

Targets (4):
- ADRB2 (adrenoceptor beta 2)
- CBX1 (chromobox 1): Potency 10.6 nM
- EHMT2 (euchromatic histone lysine methyltransferase 2): Potency 14125.4 nM
- MTOR (mechanistic target of rapamycin kinase): Potency 13091.8 nM

Compound: isoproterenol
